Gene set: protein palmitoylation (GO:0018345)
Species: Drosophila melanogaster
Database: FlyEnrichr library GO Biological Process GeneRIF Predicted zscore
Set type: genes predicted for the term from their co-expression with genes already linked to it

Genes (13):
Ada3, aph-1, Bub3, CycC, gammaTub23C, HDAC3, MRG15, Psn, Sce, Su(var)205, Torsin, Wdr82, wls
